Organism: Homo sapiens
Source: Harmonizome dataset GeneRIF Biological Term Annotations
Set type: biological term
Association: gene-biological term associations from literature-supported statements describing functions of genes
Measurement: association by literature curation

Genes (174):
MYO1A, DHPS, TMEM67, KLF4, CTNND1, RAB11FIP2, PALS1, GBF1, EXOC1, SPTLC1, PRKCI, OCLN, ITGB4, MUC1, TP63, RRAS, MPP1, PARD6A, WWC1, MPP3, DPYD, CSE1L, AMOTL1, NHERF1, DLG5,
SMURF1, CPEB1, AKT1, RAC1, IQGAP1, NPHS1, LLGL2, PTK7, VEGFA, LCP1, PRC1, CSPG4, TP53BP2, ARHGAP35, TSC1, THBS1, PTK2, GSK3B, EPB41, HBG2, AQP10, TRA, MARK2, MARK1, MMP14,
KANK1, NUMA1, CELSR1, APOBEC3G, PLCB3, TRIM62, CLIP1, KIRREL1, PLEKHG6, ARFGEF1, PTEN, FGF8, RASA1, CD1D, CRYGD, ELAVL1, EGFR, CDC42, PKP4, RHOC, F11R, DLGAP1, ILK, TGFBR3, NUMB,
DPP4, STRADA, GCG, MMP9, CDH2, SCRIB, AMOTL2, SIAH2, MMP1, STK11, CDX2, PLEKHG5, RAB25, CD40LG, CLASP2, CFL1, SLC9A3, AMOT, ARF1, VIM, BRCA1, TP73, FLCN, EXOC4, POF1B,
SYMPK, PTK2B, XYLT2, AVPR2, PPP1CA, PDPK1, LRP6, SNRPE, MPL, NFKB1, PDLIM2, STK26, KIF13B, MYH10, CTNND2, DIAPH1, PRKAB1, MYO5B, SOX9, PARD3, GATA4, TJP1, CLCN5, HRAS, GPSM2,
SSH3, CXCL12, ECT2, VANGL2, OSBPL3, FCGRT, CAV1, DHX9, MYC, HMMR, GNA12, FSCN1, STK24, WNT5A, SERPINF1, RECK, LLGL1, MAPRE1, EPB41L5, KIF5B, DMC1, CAB39, NF2, SSH1, PAK1,
EZR, DACT1, ABCC2, ACTG1, RHOA, TRAF4, TSC2, CLDN1, AQP3, CDH1, FGFR2, CNR2, TGFB1, FERMT1, PIK3R1, PRKCH, CDC45, SSH2, RDX, DST, CRB3, TTC7A, TF, INSL3

Set: polarity
